# P-body

Organism: Schizosaccharomyces pombe
Source: Gene Ontology annotations
Aspect: cellular component
Evidence codes: EXP inferred from experiment; IBA biological aspect of ancestor; IDA direct assay; IEA electronic annotation; IPI physical interaction; ISO sequence orthology

A focus in the cytoplasm where mRNAs may become inactivated by decapping or some other mechanism. Protein and RNA localized to these foci are involved in mRNA degradation, nonsense-mediated mRNA decay (NMD), translational repression, and RNA-mediated gene silencing.

Genes annotated directly (19):
- pdc1 (protein pdc1): is active in, IDA (existence overlaps single-celled organism vegetative growth phase) PMID:23319050; IBA | located in, IEA
- puf4 (RNA-binding protein): is active in, EXP PMID:32071154
- ste13 (DExD/H-box ATP-dependent RNA helicase DHH1): is active in, IDA (existence overlaps single-celled organism vegetative growth phase) PMID:23319050; IBA | located in, IEA
- edc3 (mRNA-decapping enhancer Edc3): is active in, IDA (existence overlaps single-celled organism vegetative growth phase) PMID:23319050; IBA | located in, IEA
- dcp2 (mRNA-decapping complex catalytic subunit Dcp2): is active in, IDA PMID:21098141; IDA PMID:22085934; IDA (existence overlaps single-celled organism vegetative growth phase) PMID:23319050; IDA PMID:25543137; 1 more | located in, IEA
- nst1 (protein nst1): is active in, ISO
- dcp1 (mRNA-decapping complex regulatory subunit Dcp1): is active in, IDA PMID:22085934; IDA (existence overlaps single-celled organism vegetative growth phase) PMID:23319050
- sus1 (SAGA complex deubiquitinating submodule subunit, TREX complex subunit Sus1): located in, IEA
- vts1 (RNA hairpin-binding protein): is active in, IBA | located in, IEA
- dis32 (3'-5'-exoribonuclease Dis32): is active in, IDA PMID:23503588; IBA | located in, IDA PMID:23503588; IEA
- puf1 (RNA-binding protein): is active in, EXP PMID:32071154; IBA | located in, IEA
- ccr4 (CCR4-Not complex subunit Ccr4): is active in, IDA (existence overlaps cellular response to glucose starvation) PMID:28031482
- puf3 (pumilio family RNA-binding protein Puf3): is active in, EXP PMID:32071154
- mei2 (RNA-binding protein Mei2): is active in, IDA (existence overlaps karyogamy involved in conjugation with cellular fusion) PMID:41298081
- mpf2 (meiotic pumilio family RNA-binding protein Mpf2): is active in, EXP (existence overlaps meiotic cell cycle phase) PMID:32071154
- lsm1 (mRNA-decapping complex subunit Lsm1): is active in, IBA | located in, IEA
- puf2 (pumilio family RNA-binding protein Puf2): is active in, EXP PMID:32071154; IBA | located in, IEA
- exo2 (exonuclease II Exo2): is active in, IDA (existence overlaps single-celled organism vegetative growth phase) PMID:23319050 | located in, IEA
- pdc2 (topoisomerase II-associated deadenylation-dependent mRNA-decapping factor): is active in, IPI with dcp2 PMID:28031482; IBA | located in, IEA

Genes annotated directly: is active in, IBA (14):
- not2 (CCR4-Not complex subunit Not2)
- nhm1 (m7G(5')pppN diphosphatase)
- sts5 (Dis3L2-like 3'-5'-exoribonuclease)
- SPOM_SPBC609.01 (Dis3-like exonuclease family protein)
- sum2 (translation initiation inhibitor)
- not3 (CCR4-Not complex subunit Not3/5)
- lsm4 (U6 snRNP-associated protein Lsm4)
- pan2 (poly(A)-specific ribonuclease complex subunit Pan2)
- rcd1 (CCR4-NOT complex subunit Rcd1)
- not1 (CCR4-Not complex subunit Not1)
- lsm6 (U6 snRNP-associated protein Lsm6)
- pby1 (tubulin-tyrosine ligase)
- lsm3 (U6 snRNP-associated protein Lsm3)
- caf1 (CCR4-NOT core DEDD family RNase subunit Caf1)

Identifier: GO:0000932
Synonyms: cytoplasmic mRNA processing body; P body
Parent terms: is a cytoplasmic ribonucleoprotein granule
